G protein-coupled photoreceptor activity (GO:0008020)
Homo sapiens, miEAA, GO Annotations indirect mature

microRNAs (51):
hsa-miR-1-3p, hsa-miR-1245b-3p, hsa-miR-1248, hsa-miR-1261, hsa-miR-1277-5p, hsa-miR-136-3p, hsa-miR-146a-5p, hsa-miR-183-5p, hsa-miR-186-5p, hsa-miR-190a-3p, hsa-miR-19b-3p, hsa-miR-204-5p, hsa-miR-21-5p, hsa-miR-211-5p, hsa-miR-216a-5p, hsa-miR-30b-5p, hsa-miR-30c-5p, hsa-miR-3133, hsa-miR-329-3p, hsa-miR-335-5p, hsa-miR-362-3p, hsa-miR-3675-3p, hsa-miR-3924, hsa-miR-3941, hsa-miR-421,
hsa-miR-424-3p, hsa-miR-4684-5p, hsa-miR-4709-5p, hsa-miR-4714-3p, hsa-miR-4755-5p, hsa-miR-4778-3p, hsa-miR-4789-3p, hsa-miR-4789-5p, hsa-miR-4793-5p, hsa-miR-5006-3p, hsa-miR-501-5p, hsa-miR-5011-5p, hsa-miR-505-3p, hsa-miR-509-3p, hsa-miR-5196-3p, hsa-miR-548c-3p, hsa-miR-5683, hsa-miR-603, hsa-miR-623, hsa-miR-6870-3p, hsa-miR-6875-3p, hsa-miR-6884-3p, hsa-miR-7151-5p, hsa-miR-7702, hsa-miR-8485,
hsa-miR-9-5p
